Organism: Homo sapiens
Source: Harmonizome dataset GeneRIF Biological Term Annotations
Set type: biological term
Association: gene-biological term associations from literature-supported statements describing functions of genes
Measurement: association by literature curation

Genes (20):
EREG, RXFP1, LHCGR, PRL, RAC1, S1PR3, BMP15, MMP14, OXTR, DAZAP1, CYP19A1, HSD3B2, AQP1, NR5A2, AREG, FOXL2, HPSE, DAZL, SPRY2, CYP11A1

Gene set: luteum
